# meiotic progression prophase variant WBPhenotype:0001824

Organism: Caenorhabditis elegans
Source: WormEnrichr library Phenotypes WormBase 2018
Set type: genes associated with a phenotype

Genes (25):
- mrg-1 (Mortality factor related protein 1)
- fem-3 (Sex-determination protein fem-3)
- syp-4 (Synaptonemal complex protein 4)
- tra-2 (Sex-determining transformer protein 2)
- C49C3.7 (Coiled-coil domain-containing protein 176)
- Y75B12A.1 (pseudo)
- fog-1 (RRM domain-containing protein)
- asb-1 (ATP synthase F(0) complex subunit B1, mitochondrial)
- C56A3.10 (pseudo)
- F40H6.6 (pseudo)
- hil-4 (Histone H1.4)
- hmg-3 (FACT complex subunit ssrp1-B)
- T07D10.8 (pseudo)
- Y39C12A.2 (pseudo)
- F59H6.3 (pseudo)
- hil-5 (Histone H1.5)
- C14C11.2 (YDG domain-containing protein)
- lpd-2 (LiPid Depleted)
- ZC317.7 (YDG domain-containing protein)
- ZK1127.4 (Protein BCCIP homolog)
- C56A3.9 (pseudo)
- gck-1 (Germinal center kinase 1;non-specific serine/threonine protein kinase)
- T07G12.8 (pseudo)
- spd-2 (Spindle-defective protein 2)
- xnd-1 (X chromosome NonDisjunction factor)
